Organism: Homo sapiens
Source: Enrichr library DisGeNET
Set type: genes associated with a disease
Resource: https://www.disgenet.org

Genes (35):
SF1, AVP, CYP11A1, SLC30A10, STAR, CYP11B1, CYP2B6, PEX5, CYP21A2, CYP17A1, MC2R, CITED2, TPO, CIITA, SLC30A8, MCM4, AMH, NR3C1, CDKN1C, HLA-DOA, GH1, AAAS, TRAPPC11, GMPPA, POMC,
LHX4, GNRH1, GK, PBX1, H19, NR5A1, SAMD9, NR0B1, PROP1, REN

Set: Adrenal gland hypofunction
